Gene list: UM-UC-11
Species: Homo sapiens
Database: Enrichr library DepMap CRISPR GeneDependency CellLines 2023
Set type: genes whose CRISPR knockout reduces the fitness of a cancer cell line
Resource: https://depmap.org/

Genes (413):
ABHD17A, ABRAXAS1, ACSL4, ACTR5, ADAT2, ADAT3, ADIRF, AFDN, AGAP2, AP3M1, APEX2, AQP7, ARMC6, ARPC2, ASH2L, ASIC1, ASPM, ATMIN, ATP5MC1, ATP5MC2, ATP5PO, ATXN7L3, BARD1, BCAP31, BCDIN3D,
BCL10, BCL2L2, BRAP, BRCA1, BRD2, BRI3, BRK1, BRMS1, C16orf86, C17orf58, C19orf12, C1D, C5orf15, C9orf78, CA5A, CACNB3, CACYBP, CARD10, CCNT1, CCP110, CD276, CDC42EP2, CDH2, CDS2, CEP97,
CFDP1, CHMP1A, CIAO2A, CIP2A, CNOT9, CNPY2, COG4, COG7, COX6B1, CSH2, CTTN, CUL2, CWC25, CYS1, DAXX, DCP2, DDA1, DDIT3, DDN, DDX19A, DGCR6L, DICER1, DIDO1, DMKN, DNAJA1,
DNAJB12, DNAJC19, DNAJC21, EAF1, EDC4, EEF1AKMT3, EGR4, ELAVL1, ELOF1, EMC1, EMC2, EMC4, EMC6, EMID1, EPOP, FAAP24, FADD, FAM171A2, FAM50A, FBLIM1, FERMT2, FGFR1, FLII, FLOT1, FOSL1,
FOXM1, FOXO3B, FRS2, FRS3, FUCA1, GATAD2A, GGN, GOLGA6D, GOLGA8M, GOLGA8R, GON4L, GP1BB, GPI, GPR137, GPX8, GSTP1, GUCA2A, GZMH, H2AC7, H2AC8, H2BC18, HAP1, HAPSTR1, HCFC1R1, HEATR6,
HEXIM1, HJV, HNRNPA1, HNRNPA1L2, HSBP1, HUS1, IGFLR1, IL3, ILK, INHBE, INS, INTS14, IQCF1, ITGAV, ITGB5, JMJD6, JUN, KATNB1, KIAA1143, KIF18B, KIF20B, KIF2C, KLF16, KLHDC8A, KMT2D,
KMT5B, KNTC1, KPNA2, KRABD5, KRT33A, KRTAP5-3, KRTDAP, LAMTOR4, LCE3A, LEMD2, LENG1, LGI4, LIMD2, LIN37, LMBR1L, LMNB1, LRRC37A3, LSM12, LSM14A, LUC7L2, MACROH2A1, MANF, MAP3K1, MBD6, MBTD1,
MCMBP, MCPH1, MDM2, MEAF6, MED10, MEMO1, MEN1, METTL1, METTL17, MINDY2, MKRN1, MLX, MMGT1, MPHOSPH6, MRPL16, MRPL50, MRPL9, MRPS35, MS4A8, MSH2, MT1HL1, MT2A, MUS81, MYCBP, NASP,
NBN, NCKAP1, NCOR1, NDE1, NDUFA13, NEMF, NFKBIE, NISCH, NME2, NOS1AP, NOTO, NPEPPS, NR2C2AP, NRDC, NSRP1, NSUN4, NUDT16L1, NUDT22, NUP58, NUTM2A, OR4K1, ORC2, OST4, PCNP, PCNT,
PDCD5, PDCD6, PDCL, PDCL3, PEF1, PFDN4, PGBDF, PIGH, PKN2, PLEKHM1, PNISR, PNKP, PNRC2, POC1A, POLH, POLR1G, POM121, POTEH, PPME1, PPP1R35, PPP6R3, PRADC1, PRCC, PRKAG1, PRKRIP1,
PROCA1, PRPF39, PRR30, PRRC1, PRUNE1, PSMG1, PSTK, PTGES3, PTK2, PTMS, PTP4A2, PTPN20, PTTG1, PYGL, RAB24, RAB5C, RANBP1, RANBP3, RASGRP2, RBIS, RBM23, RCC1L, RDM1, RELA, RFC1,
RFWD3, RGP1, RHOA, RHOC, RILPL2, RNF123, RNF181, RNF212B, RNF41, RPE65, RPL41, RPP25L, RPS6KA4, RRAGA, RSPH9, RTKN2, RTRAF, RTTN, SANBR, SAP130, SAYSD1, SCARB1, SCN1B, SCNM1, SCYL1,
SDHAF2, SEC62, SELENOK, SEPHS2, SEPSECS, SEPTIN8, SFTA2, SINHCAF, SIRT2, SLC22A5, SLC25A5, SLC35B2, SLC35D1, SMIM3, SMYD5, SNRNP48, SNRPA, SOWAHC, SPECC1L, SPINT1, SPRED3, SRI, SRRM2, SSR2, STARD7,
STIP1, SUB1, SUGP2, SYNCRIP, SYNE4, TACC3, TADA2A, TAF13, TAF15, TAF1D, TAX1BP3, TBC1D10C, TBC1D30, TBL1XR1, TCF25, TCF7, TGOLN2, THAP5, THOC6, TIPARP, TIPRL, TLCD1, TMBIM4, TMEM147, TMEM165,
TMEM230, TMSB10, TNNT2, TNPO1, TOX4, TPM2, TPRKB, TRAPPC2L, TRIM61, TRIP13, TRIT1, TRMT10C, TRMT6, TROAP, TSC22D2, TSEN34, TSPAN31, TSSK6, TUBB4B, TUBD1, TUSC2, TWF1, TXNDC9, TXNRD1, UBA5,
UBB, UBE2S, UBIAD1, UFL1, UNC119, UNC50, UQCC3, UQCRQ, USF2, VCL, VEZF1, VOPP1, VPS16, VPS4A, VPS52, VPS54, VTI1B, WAPL, WDR62, WDR83OS, WDR88, XYLT2, YJEFN3, YPEL1, ZBTB12,
ZBTB9, ZC3H3, ZFC3H1, ZFP36L1, ZFP91, ZFYVE26, ZNF236, ZNF302, ZNF593, ZNF622, ZNF91, ZNF98, ZZZ3
